GO term: negative regulation of cAMP/PKA signal transduction
Species: Gallus gallus
Database: Gene Ontology annotations
Description: Any process that stops, prevents or reduces the frequency, rate or extent of cAMP/PKA signal transduction.
Identifier: GO:0141162
Synonyms: negative regulation of cAMP/PKA signaling
Parent terms: is a regulation of cAMP/PKA signal transduction; is a negative regulation of intracellular signal transduction
Regulates: negatively regulates cAMP/PKA signal transduction
Aspect: biological process
Evidence codes: IBA biological aspect of ancestor; IEA electronic annotation

Genes annotated directly: involved in, IBA (16):
PDE8A, PDE4B, PDE9A, PDE1A, PDE1B, PDE3B, PDE11A, PDE10A, A0A8V0ZHM1, PDE7B, PDE7A, PDE6C, PDE8B, PDE3A, PDE4D, PDE4C

Genes annotated directly: involved in, IEA (4):
PRKAR2B PRKAR1A STK25 PRKAR2A
